Organism: Mus musculus
Source: UniBind robust binding sites (part 3 of 3)
Method: ChIP-seq peaks with a well-placed motif match, within 1000 bases of a transcription start site; from most of the collection's experiments

Genes with a site, most supported first, continued:
ENSMUSG00000108760, Zfp764l1, Gm45110, Fbrs, Kat8, Prss36, Zfp696, Gm18600, Chst15, Fam53b, Zranb1, Fank1, Gm45339, Lrrc27, Stk32c, Gm45328, Inpp5a, Or13a19, Or12j2, Or13a18, Eps8l2, Slc25a22, Krtap5-4, Gm44999, Pnpla6,
Map2k7, Gm49320, Gm32540, ENSMUSG00000106605, Adam3, ENSMUSG00000110110, ENSMUSG00000110222, Gm45267, Tti2, Snord13, ENSMUSG00000109869, ENSMUSG00000110178, Dusp4, ENSMUSG00000110116, ENSMUSG00000110321, Pcm1, Cfap97, Casp3, Irf2, Gm45830, Neil3, ENSMUSG00000110419, ENSMUSG00000045746, Nek1, Gm16178,
Klhl2, Gm19170, Slc18a1, Slc25a42, Crlf1, Pde4c, Pik3r2, ENSMUSG00000100691, Ano8, Hsh2d, Calr3, Hmox1, Slc10a7, Rbmxl1, Gm5354, Tecr, Gipc1, Ddx39a, Yju2b, Trmt1, Or7c19, ENSMUSG00000110304, Gm28516, Adgrg3, Gm31518,
Nae1, Ca7, Fbxl8, Plekhg4, Psmb10, Dpep2, Wwp2, Ddx19b, Clec18a, ENSMUSG00000088428, Gm23677, Necab2, Dnaaf1, Hsdl1, Gins2, Gm28324, Gm37497, Tcf25, Fsaf1, Gnpat, Gm31718, Casp12, Gm47741, Birc2, Gm47535,
Sesn3, ENSMUSG00000111085, Hephl1, Vstm5, Gm24455, Gm24299, Raver1, ENSMUSG00000086016, ENSMUSG00000111497, Spc24, Tmem205, Zfp809, Gm48272, Igsf9b, ENSMUSG00000099025, ENSMUSG00000103259, Slc37a2, Gm48081, Msantd2, Gm48129, ENSMUSG00000064791, ENSMUSG00000095118, Ubash3b, ENSMUSG00000111462, ENSMUSG00000110808,
ENSMUSG00000097617, Gm26306, Gm48719, Cep164, Gm24646, Sidt2, A830035O19Rik, Cryab, Hspb2, Btg4, Gm47828, 4930550C14Rik, Pstpip1, Peak1, Scamp2, Cyp11a1, Gm47676, 4933433G08Rik, Tle3, Dpp8, Gm47350, ENSMUSG00000111092, Gm47047, Bnip2, ENSMUSG00000099310,
Tmod3, Gclc, Gsta4, Htr1b, LOC118567674, Gm47410, Gm50488, Gm1123, Gm37953, Ppp2r3a, Mir135a-1, ENSMUSG00000086296, ENSMUSG00000102300, Rbm6, Rnf123, Rhoa, Tcta, Gm37568, Usp19, Slc26a6, Gm7628, Klhl18, Nbeal2, Gm42470, ENSMUSG00000089718,
Gm47950, Zcwpw2, Gorasp1, Ttc21a, Cx3cr1, Gm47097, Gm47113, Gm47121, Gm47148, Tmem42, Gm9856, Gm49323, Ccr5, ENSMUSG00000088211, Was, Psmb7-ps2, Rbm3, Rbm3os, Bcor, Gm14636, Cdk16, Cfp, Gm15036, ENSMUSG00000086704, ENSMUSG00000085808,
Snord61, Arhgap4, Cmc4, Tasl, Gm14807, ENSMUSG00000084284, ENSMUSG00000098262, Gm14860, Uprt, Zdhhc15, Gpr174, Gm26406, ENSMUSG00000084875, Srpx2, Fgd1, ENSMUSG00000082423, Nbdy, ENSMUSG00000109128, Gm15157, ENSMUSG00000084689, Gm22023, Tceanc, Gm15232, Asmt, Uty,
Ddx3y, Gm23274, ENSMUSG00000097797, Rrs1, Gm29520, Gm15818, ENSMUSG00000097628, Ncoa2, Tram1, Lactb2, ENSMUSG00000054493, Rpl7, Pi15, Gm29107, Gm23792, 1110002O04Rik, ENSMUSG00000087589, Cox5b, ENSMUSG00000095944, ENSMUSG00000085391, ENSMUSG00000092553, Creg2, Il1rl2, Uxs1, ENSMUSG00000095757,
9330175M20Rik, Gm29453, Myo1b, Asnsd1, Gm28551, Asdurf, Gm37863, Gm36955, Orc2, Casp8, Gm37760, ENSMUSG00000099719, Als2, ENSMUSG00000086795, Nrp2, Gm24942, Fastkd2, Mdh1b, 4933402D24Rik, Gm13754, Mettl21a, Gm24788, Gm28845, Gm28925, Atic,
Slc11a1, Chpf, Tmem198, Obsl1, Tm4sf20, Gm28942, Sp100, Ptma, Gm37152, Gm29097, Inpp5d, Gm15372, Gm15370, ENSMUSG00000088371, Pdcd1, Gm7967, Gm28404, Serpinb5, Serpinb12, Gm17973, Gm38248, Mcm6, AA986860, Gm37084, Ikbke,
ENSMUSG00000101549, Klhdc8a, F730311O21Rik, Mdm4, Gm29257, Optc, Prelp, Gm1627, Mgat4e, Gm26642, Nav1, Tmem9, Gm37099, Gm4258, Ptprc, Gm28556, ENSMUSG00000102822, Gm37423, 4933436E23Rik, ENSMUSG00000093879, ENSMUSG00000088096, Niban1, Gm15479, Arpc5, Rgl1,
Ncf2, ENSMUSG00000100702, Acbd6, Qsox1, Tdrd5, ENSMUSG00000103705, Abl2, Gm37115, Mrps14, Gm37212, Gm37638, Fmo1, Scyl3, Mettl18, Firrm, Gm37119, Selp, Gm16548, Nme7, Blzf1, ENSMUSG00000102389, Rcsd1, Gm16565, ENSMUSG00000104194, Gm37904,
Uck2, ENSMUSG00000102909, Gm10522, Adamts4, Ppox, Ufc1, ENSMUSG00000079137, Dedd, Pfdn2, Nit1, Arhgap30, Alyref2, ENSMUSG00000094668, Mir7683, Igsf8, Slamf8, Ifi209, Ifi207, Gm38104, ENSMUSG00000084749, ENSMUSG00000103367, ENSMUSG00000101746, Adss2, Cdc42bpa, Gm31728,
Lin9, Gm37177, Srp9, Trp53bp2, ENSMUSG00000073482, ENSMUSG00000094807, Disp1, 1700112H15Rik, Gm37134, Tgfb2, Ptpn14, Gm37074, Gm37168, Gm37432, Lamb3, Gm30906, Sash1, Gm48281, Adgb, Gm48697, Gm7525, Ltv1, Fuca2, ENSMUSG00000112494, Gm48854,
Gm48068, Gm40604, Nhsl1, Pde7b, Myb, ENSMUSG00000111953, Gm10825, ENSMUSG00000097012, Rps12, Gm23130, Arg1, ENSMUSG00000112758, Gm18507, Rwdd1, Gm48045, Calhm6, Dse, Col10a1, Fyn, ENSMUSG00000111358, Rev3l, Traf3ip2os1, Mfsd4b3-ps, Gm8055, Gm31992,
Gm47926, Gm47388, Gm47389, Gm26016, Gm47379, Sim1, ENSMUSG00000112212, ENSMUSG00000112766, ENSMUSG00000112843, Gm48053, ENSMUSG00000112327, Fabp7, Ccdc138, Sh3rf3, Vsir, Unc5b, Tspan15, Hk1, Hnrnph3, Nrbf2, Rhobtb1, A930033H14Rik, Fam13c, ENSMUSG00000112566, ENSMUSG00000112813,
Gm5779, Smarcb1, Gm867, Slc5a4a, Dip2a, Krtap10-28, Trpm2, ENSMUSG00000112662, Gm47992, ENSMUSG00000112842, Gzmm, Fstl3, Abhd17a, Gm29093, Adat3, Scamp4, Oaz1, Atcay, Tektip1, Sirt6, AU041133, Chst11, Mterf2, 1810014B01Rik, Cfap54,
Cdk17, Hal, 2310039L15Rik, Gm48427, Gm33782, Gm33981, Mir3966, Dcn, ENSMUSG00000079183, Dusp6, Gm34921, ENSMUSG00000112082, Gm34983, Gm18409, Gm19233, Csrp2, Osbpl8, Gm28592, Gm20758, Thap2, Lyz2, Llph, Gm30539, Avil, Dctn2,
Inhbe, Ptges3, Apon, Pan2, Cs, Pa2g4, Ormdl2, Sarnp, Gm11951, 4921536K21Rik, Gal3st1, Mtfp1, Tbc1d10a, Lif, Znrf3, Pold2, Actr2, Slc1a4, Lgalsl, Gm12037, Rps27a, Clhc1, Eml6, Sptbn1, Acyp2,
Gm12102, Bod1, Il9r, Gm12112, Lcp2, Dock2, Rars1, ENSMUSG00000085533, Mir146, Sft2d1rt, Dppa1, Snord96a, Tgtp2, ENSMUSG00000082116, Flt4, ENSMUSG00000092894, Hnrnph1, ENSMUSG00000108218, Gm12207, Gm25930, Carinh, Atox1, ENSMUSG00000083657, Zfp672, ENSMUSG00000087347,
Trim17, H2ac25, H2bc26, ENSMUSG00000106175, Trim11, 2310058D17Rik, ENSMUSG00000108457, Pemt, ENSMUSG00000098502, Gid4, Atpaf2, Top3a, Smcr8, ENSMUSG00000083016, Gm12272, Mmgt2, Elac2, Mir744, Map2k4, Gas7, Hes7, Kcnab3os, Dnah2, Tnfsfm13, Tnfsf12,
Tmem95, ENSMUSG00000084251, Dlg4, Cxcl16, Zmynd15, Gm12316, 4930544D05Rik, Spag7, ENSMUSG00000084599, Smtnl2, Zzef1, Cyb5d2, Tax1bp3, Emc6, Aspa, Dph1, ENSMUSG00000084224, Scarf1, Liat1, Tmigd1, Gm22772, Nsrp1, Mir423, Nlk, Lyrm9,
Zfp207, Cct6b, Zfp830, Slfn1, Gm48467, Ccl9, Ccl3, Gm11429, Wfdc21, Lhx1, Brip1os, Ska2, Prr11, ENSMUSG00000095969, ENSMUSG00000098943, ENSMUSG00000105025, ENSMUSG00000099291, ENSMUSG00000104856, Tspoap1, Elobl, Gm22534, Gm11494, Eme1, Slc35b1, Gm29477,
Spop, Zfp652os, ENSMUSG00000085578, 4833417C18Rik, Gm11534, ENSMUSG00000078706, Hoxb3os, ENSMUSG00000087117, Scrn2, Psmb3, Gm22059, Wipf2, Dnajc7, Stat5a, Mlx, Psmc3ip, Retreg3, Tubg1, Becn1, ENSMUSG00000086347, Arl4d, ENSMUSG00000085594, Hrob, Ccdc43, Spata32,
Plekhm1, Cdc27, Myl4, ENSMUSG00000082706, Mettl2, Cd79b, ENSMUSG00000085245, Mir6932, Gm11656, Kcnj16, Dnai2, Nat9, Nt5c, ENSMUSG00000081376, Itgb4, Trim65, Baiap2, Gm11767, ENSMUSG00000085636, Ogfod3, Hexd, Narf, Qtgal, Wdcp, Gm48792,
Cyria, ENSMUSG00000113285, Gm48606, Nol10, ENSMUSG00000114024, Gm48313, Gm20535, Cpsf3, ENSMUSG00000062352, Gm48896, Id2, Cmpk2, Trappc12, Fam110c, Gm48524, Pik3cg, ENSMUSG00000112171, ENSMUSG00000079143, Atxn7l1, Hdac9, Sostdc1, Scin, Gm47375, Gm34304, Gm6218,
Mipol1, Prps1l3, Atl1, Map4k5, ENSMUSG00000113302, Dhrs7, Mnat1, ENSMUSG00000087700, Snapc1, Gphb5, Syne2, Rab15, Gm24775, Gm24994, Rad51b, Zfyve26, ENSMUSG00000102029, Fos, Tshr, Cep128, Galc, Gm47439, Gpr65, Gm47109, Gm47177,
ENSMUSG00000114190, ENSMUSG00000113268, Gm48382, Rps6ka5, Dglucy, Ccdc88c, Lgmn, ENSMUSG00000095174, Mir1936, Asb2, Ifi27, Ppp4r4, Serpina3h, Syne3, Bdkrb1, Gm16085, DQ267100, Zfp839, Zfyve21, Xrcc3, ENSMUSG00000103898, Tex22, ENSMUSG00000102524, ENSMUSG00000105438, Ighv8-3,
ENSMUSG00000093765, ENSMUSG00000065685, Sp8, 2810429I04Rik, Gm48838, Tasor2, ENSMUSG00000113259, Pfkp, Prl2c3, Gm48783, Gng4, AW209491, Gm48329, C230035I16Rik, H2bc7, H2ac7, Hfe, ENSMUSG00000082558, ENSMUSG00000105874, Gm11343, ENSMUSG00000085603, 2610307P16Rik, A330102I10Rik, E2f3, Uqcrfs1,
ENSMUSG00000087220, Gm54771, Serpinb6b, Serpinb9b, Tubb2a, Rpp40, Gm48746, ENSMUSG00000100932, ENSMUSG00000114800, ENSMUSG00000103789, Slc35b3, ENSMUSG00000096932, Gm47039, Tmem170b, Tbc1d7, Sirt5, Gm20751, Gm23117, A330076C08Rik, Gm34084, Gm34466, Gm47460, 5033430I15Rik, Atxn1, Nhlrc1,
A930002C04Rik, ENSMUSG00000114843, Tes3-ps, LOC139441153, Gm22199, Sptlc1, Pdlim7, Tmed9, Pcbd2, Hnrnpa0, Golm1, Gm46419, Tut7, ENSMUSG00000114354, Dapk1, 4930486L24Rik, ENSMUSG00000113637, Fbp2, Gm47123, Gm47194, Gm48894, Gm4052, Exoc3, Lrrc14b, Ell2,
ENSMUSG00000114125, Nr2f1os, Gm48566, Cetn3, ENSMUSG00000097793, Vcan, Rps23, Acot12, 4833422C13Rik, ENSMUSG00000114055, F2rl1, Lncenc1, ENSMUSG00000114348, ENSMUSG00000114414, Rad17, ENSMUSG00000052293, ENSMUSG00000078941, Gm36994, Cwc27, Srek1ip1, ENSMUSG00000114564, ENSMUSG00000093334, ENSMUSG00000098836, ENSMUSG00000099323, ENSMUSG00000109853,
Gpbp1, Gm15326, Slc38a9, 1700084D21Rik, ENSMUSG00000088814, Gm47426, ENSMUSG00000093072, Itga1, Gm49395, Mrps30, ENSMUSG00000097411, Zbtb35, Gm20900, Fezf2, Ngly1, Gm4939, Gng2, Dnajc9, Plau, Ap3m1, Adk, ENSMUSG00000114232, Anxa11, Gm18215, Arf4,
ENSMUSG00000090861, Mustn1, Dph3, ENSMUSG00000115523, Arhgap22, Anxa8, Gm49202, Gpr15lg, Gm49194, Gnpnat1, Gm24378, Fbxo34, Atg14, Gm41148, Gm35360, Gm49310, Gm49307, Gm38316, Rnase10, ENSMUSG00000114985, Arhgef40, Gm49256, Or5au1, Trav8d-2, Trav14n-3,
Trav4-4-dv10, Traj34, Traj33, Traj32, Traj5, Abhd4, ENSMUSG00000115270, Haus4, Psmb5, ENSMUSG00000040840, Cma2, Phf11b, Cab39l, Setdb2, Nup58, ENSMUSG00000114948, Kpna3, Gm27010, Neil2, Extl3, Adra1a, Bnip3l, Dock5, Pebp4, Egr3,
Sorbs3, Dmtn, Gm4606, ENSMUSG00000115085, Gm49164, Htr2a, Zc3h13, Siah3, Gm48931, Kctd4, Gtf2f2, Zfp957, Kbtbd6, Gm49062, 4930529K09Rik, Klf5, Gm41231, Mir5130, Kctd12, Acod1, Cln5, Fbxl3, Gm36107, Gm49179, Slc15a1,
ENSMUSG00000115408, Pcca, Tmtc4, Rpl37, Gm2150, Gm38282, Cplane1, Capsl, Amacr, ENSMUSG00000088803, ENSMUSG00000115161, ENSMUSG00000115837, Ywhaz, Gm26766, ENSMUSG00000080408, Rrm2b, ENSMUSG00000115249, Odf1, Gm24789, Gm49786, Slc25a32, Dcaf13, ENSMUSG00000084562, ENSMUSG00000115477, Gm49257,
Zhx2, Gm22488, Fam91a1, Rnf139, Gm49356, Sqle, Gm49498, ENSMUSG00000101167, Phf20l1, Chrac1, Ago2, Rhpn1, Naprt, Puf60, Mroh1, Tonsl, Lrrc24, 1700109K24Rik, Apol9a, Gm22107, Pvalb, Gm26329, Tst, Mpst, Gm36738,
ENSMUSG00000116287, Gm49552, Ddx17, ENSMUSG00000064409, Rbx1, Tef, Poldip3, Rnu12, ENSMUSG00000075511, ENSMUSG00000116491, Lncppara, Gramd4, Tafa5, Zbed4, Ncaph2, Lmf2, ENSMUSG00000078847, Cpne8, Lrrk2, ENSMUSG00000116237, Twf1, Ccnt1, ENSMUSG00000091050, Rhebl1, Tuba1b,
4930578M01Rik, Fmnl3, Fam186a, AU021063, Gm5414, ENSMUSG00000105682, Tns2, Itgb7, Pcbp2, Tarbp2, Atf7, Atp5mc2, Mir688, Copz1, Nckap1l, Vasn, Gm15835, Anks3, Dnaaf8, Ciita, ENSMUSG00000115936, Ntan1, ENSMUSG00000099314, Mpv17l, Pdxdc1,
ENSMUSG00000098652, Gm49530, ENSMUSG00000089861, Gm49595, Septin5, 2510002D24Rik, Gm28539, Yeats2, Cyp2ab1, Eif2b5, Polr2h, Ephb3, Senp2, Tra2b, Crygs, Dnajb11, Tbccd1, Rtp4, Gm49518, Plaat1, Gm49757, Gm49756, Gm49705, Ncbp2, Ncbp2as2,
Gm26419, Gm15729, Fyttd1, Rubcn, Dtx3l, Gm49653, Eaf2, Gm49599, Rabl3, Gtf2e1, Gsk3b, Pla1a, Tmem39a, Igsf11, ENSMUSG00000092636, ENSMUSG00000104844, Gm49735, Atp6v1a, Cfap44, Atg3, Slc35a5, Cd200, Gm15591, Dppa2, Cip2a,
Mir6363, Nxpe3, Rpl24, Gm28037, Zbtb11, ENSMUSG00000116999, Abi3bp, ENSMUSG00000097896, Filip1l, Gm20942, Riox2, Rbm11, Nrip1, Mir99ahg, 4930478L05Rik, Mrpl39, Gm10791, App, Adamts1, Gm22808, Hunk, Eva1c, Synj1, Il10rb, Cbr3,
ENSMUSG00000116927, Gm37259, Gm49928, ENSMUSG00000117324, Fam3b, Cldn20, Snx9, ENSMUSG00000023809, Fndc1, Ccr6, Sft2d1, 4930506C21Rik, Gm49987, ENSMUSG00000099384, Tbp, Psmb1, Lix1, Ppp2r1a, Gm49761, Vmn1r236, ENSMUSG00000117013, Zfp995, Casp16, Gm7912, Gm53023,
Flywch1, Gm16275, Gm50066, Pdpk1, Msrb1, Eme2, Telo2, Clcn7, Tpsab1, Gm50026, Antkmt, Rab40c, Pigq, Rab11fip3, Gm16580, Gm50274, Ergic1, Phf1, Nudt3, Gm49741, Rps10, ENSMUSG00000087387, Gm49804, Ilrun, ENSMUSG00000117263,
Tulp1, Fkbp5, Pi16, Gm26885, Ccdc167, ENSMUSG00000117434, Gm50226, Glo1, ENSMUSG00000089622, U2af1, Hsf2bp, Pglyrp2, Zfp952, Zfp563, Ndufa7, Rps28, Rgl2, ENSMUSG00000083522, C2, Gm20547, Hspa1l, Hspa1a, Vwa7, Ly6g6d, Csnk2b,
Gpank1, Mir877, ENSMUSG00000092368, ENSMUSG00000092317, Gm20525, Gm20526, Polr1has, Polr1h, ENSMUSG00000106106, Tmem151b, Dnph1, Ptk7, Cnpy3, Rpl7l1, Mrps10, Gm49946, Mocs1, Gm20540, Kif6, Gm9191, Tbc1d5, C330011F03Rik, Satb1, Gm5094, Sult1c2-ps1,
Mydgf, Ptprs, Safb2, Safb, Ranbp3, Dus3l, Alkbh7, Khsrp, Tnfsf9, Gpr108, Adgre1, Gm49859, Gm49862, Dreh, Ndufv2, Gm47471, Lclat1, Ehd3, Nlrc4, Birc6, Fam98a, Crim1, Gm50034, Atl2, Srsf7,
Ttc39d, Gm19689, Gm24240, ENSMUSG00000117442, Gm19696, Ppm1b, 1110020A21Rik, Six2, Srbd1, Gm30794, Gm4832, Gm50056, ENSMUSG00000105064, ENSMUSG00000117582, Gm26682, Epc1, Gm50080, Gm50079, Thoc1, Mib1, Npc1, Ttc39c, Gm50063, Taf4b, Aqp4,
ENSMUSG00000114511, Bin1, Apc, ENSMUSG00000100320, C330008A17Rik, Cystm1, ENSMUSG00000103081, Nr3c1, Gm41708, Gm50409, ENSMUSG00000117926, Gm54728, Spink6, ENSMUSG00000118002, ENSMUSG00000093158, Gm49975, 1700065O20Rik, Tnfaip8, ENSMUSG00000086600, Prr16, 9330117O12Rik, Gm50365, Gm50385, Gm19519, Isoc1,
Dctn4, Rps14, Arhgef37, Fbxo38, Spink10, Gm24848, Gm50104, ENSMUSG00000114210, Gm50368, Oacyl, Gm50166, Gm30641, Gm50219, Poli, Gm18963, Dym, 4931439C15Rik, Nfatc1, Zfp236, ENSMUSG00000118012, Gm50416, Gm50434, ENSMUSG00000109923, Mir6984, Gm23940,
Tcirg1, Aldh3b1, Ndufv1, Aip, Kdm2a, Lrfn4, Rce1, Rbm4b, Ccs, Ccdc87, Dpp3, Mrpl11, Yif1a, Ovol1, ENSMUSG00000117861, Kcnk7, Gm37376, ENSMUSG00000043488, Gm50198, Men1, Fkbp2, Dnajc4, Fermt3, Spindoc, ENSMUSG00000099923,
Wdr74, Polr2g, Hnrnpul2, Ttc9c, Eml3, Rom1, Rab3il1, Best1, Ddb1, Tkfc, Vps37c, Slc15a3, ENSMUSG00000118027, Ms4a1, Ms4a7, Ms4a6b, ENSMUSG00000100529, Ms4a6d, Or4d6, Glyat, Cntf, Psat1, Gm52981, Gm50129, Gm50130,
ENSMUSG00000118273, 4931403E22Rik, Gm50114, Slc1a1, Il33, Trpd52l3, Asah2, Minpp1, Gm54639, Ifit3, ENSMUSG00000117990, Marchf5, Cpeb3, Pdlim1, Blnk, Slc25a28, BC037704, Chuk, Gm6951, Slf2, ENSMUSG00000100417, Ldb1, Slc68a1, As3mt, Cnnm2,
Nt5c2, Calhm2, Stn1, Xpnpep1, Mxi1, Nrap, Ablim1, Gm50270, Trub1, Atrnl1, Emx2, Emx2os, ENSMUSG00000117790, Grk5, Zfp950, Cdnf, Msantd7, Hspa14, 1700061F12Rik, Gata3, Gm13256, Gm13261, Mir297a-4, Gm37851, Pfkfb3,
Il2ra, Gm37565, St8sia6, ENSMUSG00000104106, A930004D18Rik, Mllt10, ENSMUSG00000081139, 4930426L09Rik, Pip4k2a, 4921504E06Rik, Gm13347, Gad2, Il36g, Gm13387, Lrrc26, Uap1l1, Entpd2, Npdc1, Glt6d1, Adamts13, AA645442, Brd3os, Ntng2, 6530402F18Rik, Urm1,
Lrrc8a, ENSMUSG00000100747, Phyhd1, Dolpp1, Hmcn2, Tor2a, Stxbp1, ENSMUSG00000085397, Snora65, ENSMUSG00000085087, Rabepk, Fbxw2, B3galt9, Gm43761, Gm13556, Gm25081, Gm44062, Nr6a1, Mir181a-2, Rif1, Neb, Nr4a2, Gm13535, Gm13551, Cd302,
Gcg, Mir7224, Ssb, Dync1i2, Gm13739, Scrn3, Cirsr, ENSMUSG00000086546, Chn1, Atf2, Haglr, Nfe2l2, E030042O20Rik, Gm13938, Gm14463, ENSMUSG00000064193, Gm22652, Tfpi, Selenoh, Or4a80, ENSMUSG00000082574, Nr1h3, Phf21a, Mir7000, Ext2,
Accs, Nat10, ENSMUSG00000083495, Lmo2, A930018P22Rik, ENSMUSG00000105450, Gm22813, Gm13916, Kif18a, Bdnf, Lgr4, Meis2, ENSMUSG00000099470, Gpr176, Eif2ak4, Vps18, n-R5s204, Pla2g4f, Snord3b-ps2, Hypk, Wdr76, Mfap1a, Gm14021, Frmd5, Slc28a2,
Coxfa4l3, Sqor, ENSMUSG00000086416, ENSMUSG00000087682, Gm29010, Anapc1, Gm14011, Ttl, ENSMUSG00000087151, ENSMUSG00000103532, Il1a, Il1b, Ddrgk1, Siglec1, Pank2, ENSMUSG00000085709, Mkks, Slx4ip, Gm56450, Mir1952, Tasp1, ENSMUSG00000086450, Pcsk2, Pcsk2os1, Zfp133-ps,
ENSMUSG00000001768, ENSMUSG00000083014, Cstdc2, Acss1, E130215H24Rik, 6820408C15Rik, Zcchc3, Id1, Tpx2, Pdrg1, Bpifa2, Pigu, Mir695, Acss2os, ENSMUSG00000085317, Gm22334, Rbm39, ENSMUSG00000074629, Manbal, Tgm2, Arhgap40, Gm29229, Srsf6, Ywhab, Stk4,
Slpi, ENSMUSG00000086179, Wfdc3, Mmp9, Cd40, ENSMUSG00000085274, Gm11011, Fam209, Slco4a1, Lime1, Rgs19, Pkia, ENSMUSG00000088229, C030034L19Rik, Gm30667, ENSMUSG00000102699, Gm37979, ENSMUSG00000048106, Gm43675, Gm43672, Tnik, Rpl22l1, ENSMUSG00000103827, ENSMUSG00000102574, ENSMUSG00000085702,
Actl6a, Gm42692, 1700017M07Rik, Atp11b, Anxa5, 1810062G17Rik, Mir7009, Ccna2, Bbs12, Gm42753, Abhd18, 6430590A07Rik, Elf2, Gm37203, Maml3, ENSMUSG00000104161, Gm30074, Gpr171, P2ry13, Sucnr1, Gmps, Kcnab1, Ptx3, ENSMUSG00000103718, Mfsd1,
Gm20691, Gm24150, ENSMUSG00000087902, Mnd1, Gm42812, Fhip1a, Snord73a, Snord73b, Gm37855, Gm37584, ENSMUSG00000104333, Ash1l, Efna4, ENSMUSG00000097004, Lenep, Ltap1, Ubap2l, Gm53012, Gm23723, Gm43712, Gm24185, Chtop, Gm37752, Smcp, Gm4202,
Tuft1, ENSMUSG00000085250, Rfx5, Zfp687, ENSMUSG00000085956, Pip5k1a, Prune1, Ensa, ENSMUSG00000093507, Gm43222, Bcl9, Gm42819, Spag17, Gm43465, Cd2, Gm43134, Gm43244, Ngf, ENSMUSG00000054379, Gm15471, Gm42696, ENSMUSG00000084653, Gm29572, Gm43328, ENSMUSG00000000562,
Gm53046, ENSMUSG00000105277, Chil3, Gm43070, Slc16a4, Ahcyl1, ENSMUSG00000106359, Eps8l3, Sars1, Fndc7, S1pr1, Extl2, Slc30a7, Gm29151, Slc35a3, 4930455H04Rik, Snx7, A730020M07Rik, Gm43569, Gm42994, Camk2d, Gm43011, Gm43010, Gm16958, Ank2,
Larp7, Zgrf1, Gm43351, ENSMUSG00000087877, Gm42880, Aimp1, Tbck, ENSMUSG00000104530, Gm9408, H2az1, ENSMUSG00000105676, Gm43691, Gm43725, Gbp5, Gtf2b, Gm24728, Lmo4, Sh3glb1, Clca3a1, Odf2l, Ttll7, Gm42949, Gm25056, Gm2860, Gm43185,
Rabggtb, ENSMUSG00000065463, Gm24494, Gm43527, Ankrd13c, Depdc1a, ENSMUSG00000055216, Plag1, Chchd7, Penk, ENSMUSG00000085996, ENSMUSG00000085295, Gm37386, ENSMUSG00000085558, Tmem67, Runx1t1, Decr1, Gm11903, Ankrd6, Spaca1, ENSMUSG00000082649, Zfp292, Platr9, Dnaja1, Mir207,
Or13c7b, Grhpr, Fbxo10, Ccdc180, Trmo, Trim14, Gm16731, Alg2, ENSMUSG00000098518, Tex10, ENSMUSG00000080850, Rnf20, Elp1, Abitram, Tmem245, Gm12538, Gm26138, Ptgr1, Snx30, ENSMUSG00000081755, Orm3, Orm2, Atp6v1g1, Tmem268, Brinp1,
Rasef, Gm11405, ENSMUSG00000087540, Gm11185, Psip1, Plin2, Slc24a2, Pramel32, Gm13273, Gm12610, ENSMUSG00000070891, Gm25124, Dnajc6, Gm12709, Gm12726, ENSMUSG00000082768, Gm26047, ENSMUSG00000106163, Coa7, Orc1, Prpf38a, Txndc12, Btf3l4, Nrdc, Gm12811,
Elavl4, Tal1, ENSMUSG00000028700, Gm12951, Kif2c, Tmem53, Armh1, St3gal3, Guca2a, Guca2b, Scmh1, 4933427I04Rik, ENSMUSG00000086275, Yrdc, 1110065P20Rik, Snip1, Oscp1, Ago3, Gm12941, Zmym6, Zscan20, Zfp362, Tmem54, Zbtb8os, Marcksl1,
Ptpru, ENSMUSG00000083368, Ptafr, Ppp1r8, Tmem222, Aunip, Man1c1, Pnrc2, Cnr2, Gale, Hnrnpr, ENSMUSG00000086159, Crocc, Necap2, Plekhm2, 4930455G09Rik, Pdpn, Dhrs3, Miip, Fv1, Disp3, Lzic, Nmnat1, Pik3cd, Gm16188,
Mir34a, Gm37795, Park7, Dnajc11, Espn, Gpr153, Hes3, Rnf207, A430005L14Rik, Pank4, Slc35e2, Ssu72, Tmem240, 1500002C15Rik, Perm1, Steap2, Gm42684, Gm6650, Gm43519, Gm42451, Hgf, Cdhr17, 5031425E22Rik, Hycc1, Gm18038,
Slc4a2, Gm26648, Prkag2, Galnt11, ENSMUSG00000054116, Drc1, Slc35f6, Mir5625, Mpv17, Zfp513, Nrbp1, Zfp512, ENSMUSG00000106950, Rbks, Babam2, Yes1, Tacc3, Nelfa, Poln, Haus3, Htt, Grpel1, 2210406O10Rik, Slc2a9, 4930513D17Rik,
Hs3st1, Rab28, ENSMUSG00000107244, Gm16014, Gm42716, Ppargc1a, Dhx15, 9230114K14Rik, Sepsecs, ENSMUSG00000077696, Gm25608, Pgm2, Tbc1d1, Tlr1, Tlr6, Ugdh, Gm24399, Gm43004, ENSMUSG00000093070, Gm26725, Gm43790, ENSMUSG00000084544, Gm43280, Gm42733, Gm42732,
Snora26, Dancr, Gm43416, Gm42803, Ppat, Paics, Gm34648, ENSMUSG00000107232, ENSMUSG00000088075, Cxcl2, Art3, Gm6450, Mapk10, Aff1, Gm43855, Gm43302, Gbp6, Dipk1a, Tmed5, Gm7118, Pcgf3, Tmem175, Gak, Gm18595, ENSMUSG00000105193,
ENSMUSG00000093663, Zfp932, ENSMUSG00000097863, Gm15792, A630023P12Rik, Cryba4, Tpst2, 2900026A02Rik, Ssh1, Oasl1, Gm13822, Hspb8, Taok3, ENSMUSG00000088085, Slc8b1, Dtx1, Oas1g, Naa25, Aldh2, Gm42879, Acad10, Brap, Ccdc63, Gm15842, P2rx4,
Camkk2, Gm43684, ENSMUSG00000080836, Clip1, Gm43797, Hcar2, ENSMUSG00000106691, ENSMUSG00000094372, Ssc4d, Gm15701, Mir7035, Polr2j, Cldn15, Serpine1, Ephb4, Fbxo24, Gm43494, Cyp3a13, Gm38232, Get4, Zfand2a, Gm42423, Mad1l1, ENSMUSG00000097559, Actb,
Gm43378, Tecpr1, Gm43267, Gm43625, Rnf6, ENSMUSG00000107037, Gm43460, Gm43461, Gm43156, ENSMUSG00000106899, Hmgb1, ENSMUSG00000107271, Gm20488, ENSMUSG00000107164, Gm43690, N4bp2l1, N4bp2l2, ENSMUSG00000097321, ENSMUSG00000106759, Tfpi2, Pon3, Rnps1-ps, Gm44129, Tmem106b, Smim30,
1110019D14Rik, Gm42852, Wnt16, Gm20756, Pax4, Atp6v1f, Smkr-ps, Ube2h, 1700095J07Rik, Cpa4, ENSMUSG00000104030, ENSMUSG00000086922, Gm43800, Gm43164, Akr1b1, Gm43748, Tmem140, ENSMUSG00000107035, D630045J12Rik, Ubn2, Klrg2, Tbxas1, 8030453O22Rik, Mrps33, Gm26638,
Trbv1, Gm38276, ENSMUSG00000076490, Or9a2, Sval1, Tas2r135, Rny3, ENSMUSG00000044867, Gimap5, Aoc1l1, C530044C16Rik, Gm6559, Snx10, Skap2, Gm44077, ENSMUSG00000085412, ENSMUSG00000098536, 5730596B20Rik, Gm44185, Gm43893, 2610300M13Rik, Gm25260, Gm4761, Gm44321, Gm44172,
Immt, Gm44771, Snord94, Polr1a, Sh2d6, Gm15402, Suclg1, Gm17034, Hk2, Gm19287, ENSMUSG00000079511, Ccdc142, Ino80b, Gm25054, Gm44127, Gm10445, Mir705, Gm7542, Gfpt1, Rab43, Ruvbl1, BC048671, Hdac11, ENSMUSG00000107397, Gm44095,
Prickle2, Suclg2, Nup50l, ENSMUSG00000108185, Gm20705, ENSMUSG00000088699, Prok2, Gm26748, Gm44108, Gm43953, Gm44169, ENSMUSG00000107751, Mtmr14, Pparg, Cand2, Depp1, Rassf4, Zfp9, Lrtm2, ENSMUSG00000108125, Gm4651, A2ml1-ps, Clec4a1, Clec4d, ENSMUSG00000107600,
Gm16567, Lpcat3, Tpi1, Gapdh, Tapbpl, Cd27, ENSMUSG00000101191, Gm10415, Gm29009, ENSMUSG00000107368, Gm4968, Klrb1c, Gm16186, Clec7a, Gm44243, Styk1, 4933406J09Rik, Gm44366, Pde6h, Ptpro, Slco1a6, Gm15687, Sspn, Gm17216, Gm44151,
Ndufa3, Pira12, Lilra6, Gm15931, Ptprh, Tmem150b, Epn1, Vmn1r55, Vmn1r58, Vmn1r59, Zfp787, Zfp444, Zfp418, Zfp446, Zbtb45, Chmp2a, Vmn1r87, Obox5, Gm45510, Strn4, Pnma8c, Fosb, Apoe, Gm44659, Zfp109,
Cadm4, Zfp574, Cic, Cxcl17, Gm29763, Gm44641, Gm20479, Pld3, 2310022A10Rik, Paf1, Med29, Gm44617, Gm17199, Zfp146, Gm5113, ENSMUSG00000109049, Igflr1, Hpn, Gm10640, Pdcd2l, Gm45096, ENSMUSG00000088799, 1600014C10Rik, ENSMUSG00000101153, Gm45078,
Iglon5, Klk1b11, Gm45135, Klk1b12-ps, Gm15545, Prmt1, Rpl13a, Ppfia3, Mtag2, Snrnp70, ENSMUSG00000076036, Saal1, Misfa, Gm2788, Gm44913, Tubgcp5, Mir344b, Mir344c, Mir344, Mir344-2, Gm44722, Fan1, Gm44794, Mef2a, Gm44645,
Gm44686, Gm44734, Gm30459, Gm44695, ENSMUSG00000087896, AU020206, Agbl1, Gm44974, Zfp710, Gm45718, ENSMUSG00000109401, 2900076A07Rik, Homer2, Gm44704, Gm44995, Sytl2, Dlg2, Rsf1os1, Gm44978, Gm19182, Gm18959, Plekhb1, Relt, Or51b6, Or52d1,
Trim12c, ENSMUSG00000052749, Or52n1, Usp17la, Arfip2, ENSMUSG00000089847, Gm45799, Ric3, Ascl3, Gm21123, Zbed5-ps, ENSMUSG00000085049, Sox6, Nucb2, B230311B06Rik, Gm45236, Vps35l, ENSMUSG00000108979, Thumpd1, Lyrm1, Ldaf1, 4930505K13Rik, Igsf6, Rbbp6, ENSMUSG00000108452,
ENSMUSG00000108382, Gdpd3, Tmem219, Gm44735, ENSMUSG00000108617, Cd2bp2, Itgal, Gm39090, Ctf1, Prss53, Itgam, ENSMUSG00000108596, Nsmce4a, Hmx3, ENSMUSG00000109635, ENSMUSG00000050066, ENSMUSG00000110257, Or12j5, Ifitm3, Ifitm6, Taldo1, Rplp2, Tollip, Gm26143, Tnni2,
Tssc4, ENSMUSG00000098859, ENSMUSG00000099151, Kcnq1ot1, Cdkn1c, Slc67a1, Phlda2, Tnfrsf26, E230032D23Rik, ENSMUSG00000073778, Fadd, Gm16180, Mcemp1, Gm7461, Gm6410, ENSMUSG00000095279, 4931415C17Rik, F10, ENSMUSG00000098322, Gm25763, ENSMUSG00000097042, Ap3m2, ENSMUSG00000054822, Gm45412, Tacc1,
Gm10689, Gm45238, Eif4ebp1, Gm45252, Pofut3, Gm45303, Rbpms, Saraf, Trmt9b, Msr1, Cyp4v3, Gm45458, Lrp2bp, Ankrd37, Gm45245, Dctd, ENSMUSG00000100706, Spata4, ENSMUSG00000089708, Wdr17, Hdnr, ENSMUSG00000109697, 2500002B13Rik, Nat3, Lpl,
Zfp868, Gmip, Comp, Ifi30, ENSMUSG00000110575, Abhd8, Mvb12a, Zfp961, Gm45820, ENSMUSG00000090732, Adgre5, 1700067K01Rik, Gm26887, ENSMUSG00000003812, Rnaseh2a, Junb, Get3, ENSMUSG00000110386, Gpt2, Gm10637, Gm45504, Aktip, Ces1a, Mt4, Gm15889,
Ccl22, Dok4, Katnb1, Ndrg4, Gm39234, Cmtm3, Gm22148, E2f4, Exoc3l, Elmo3, Slc7a6os, Prmt7, Cdh3, Sntb2, Vps4a, Gm16208, ENSMUSG00000090039, Il34, ENSMUSG00000085068, St3gal2, Znrf1, Gabarapl2, Kars1, Terf2ip, Gm30052,
Pkd1l2, Gan, ENSMUSG00000110459, Gm45747, Gm38379, Gm37609, ENSMUSG00000097812, Cyba, ENSMUSG00000093124, Rnf166, Ctu2, Aprt, ENSMUSG00000095723, ENSMUSG00000090118, Alkbh8, ENSMUSG00000094086, Msantd4, Mmp8, Mmp27, ENSMUSG00000110887, Gm20416, Cep126, Gm32014, Izumo1r, ENSMUSG00000111508,
Fbxl12, Fdx2, Gm49373, Ilf3, Tmed1, Ldlr, ENSMUSG00000097155, Rab3d, Ccdc159, Plppr2, Prkcsh, Odad3, Gm10701, ENSMUSG00000111275, Eepd1, Gm25346, Arhgap32, Gm38346, Tirap, Gm25630, Ccdc15, Or8g2, Gm16095, Sc5d, Pou2f3,
Oaf, Usp2, Drc12, Nlrx1, Hmbs, Vps11, Cenatac, Cxcr5, Gm47231, Ift46, Ube4a, Mir7086, Gm47964, Nxpe4, Ankk1, ENSMUSG00000094255, ENSMUSG00000110916, Pts, Gm47077, Gm47854, Zc3h12c, Ddx10, Gm48292, Mir5710, Hmg20a,
ENSMUSG00000074284, Cox5a, Cd276, Parp6, Gm49759, Gm20275, Lrrc49, ENSMUSG00000111147, ENSMUSG00000111180, Gm47262, Gm47274, 2300009A05Rik, Smad6, Gm24289, Plekho2, Gm16073, Gm15563, C2cd4b, ENSMUSG00000086648, Ice2, Ccnb2, Rfx7, 4930509E16Rik, Gm27186, Gm5366,
Leo1, Gm21013, Mto1, Gm17324, ENSMUSG00000099016, Phip, ENSMUSG00000111839, Gm48821, Tent5a, Gm48832, Cep162, Snx14, Snhg5, Bcl2a1a, Gm17944, Ctsh, Morf4l1, Mir6386, Gk5, Atp1b3, Rnf7, ENSMUSG00000102097, Rbp2, Copb2, ENSMUSG00000051074,
Cep70, Gm38327, Esyt3, Gm47416, Cdv3, Gm29600, ENSMUSG00000100346, Poc1a, Gm28111, Cish, Hyal1, Mon1a, Ip6k1, 4930535L15Rik, Gm37401, Ndufaf3, ENSMUSG00000103103, Arih2, Map4, Gm42432, Cripto, Gm43814, Mlh1, 2900079G21Rik, Ubp1,
Trim71, Golga4, Oxsr1, Exog, 4930516B21Rik, Wdr48, Gm2449, Rpl14, Ss18l2, Gm26797, Tcaim, Exosc7, Zdhhc3, Gm23323, Sacm1l, Ccr3, Usp27x, Gm14379, Praf2, Mir222, Klhl13, Wdr44, Cul4b, Prr32, Smarca1,
Hprt1, Mmgt1, Fhl1, 1700111N16Rik, Emd, ENSMUSG00000015290, Slc10a3, Gm8522, Gm5941, Mir7673, ENSMUSG00000085314, Gm14902, Taf1, ENSMUSG00000082939, Gm14882, Gm14835, Cstf2, Trmt2b, Armcx4, B230119M05Rik, Tceal1, ENSMUSG00000084645, Il13ra2, Kdm5c, Sat1,
Acot9, Sms, Rps6ka3, ENSMUSG00000087505, Gja6, Nhs, Tmsb4x

Transcription factor: Fosl2 (fos-like antigen 2)
